Myotis goudotii: curated Gene Ontology annotations
Source: UniProt-GOA
Evidence codes: ISS sequence or structural similarity

mitochondrial inner membrane (cellular component, GO:0005743)
- MT-CYB (Cytochrome b): located in, ISS
